GO term: regulation of hematopoietic stem cell differentiation
Species: Canis lupus familiaris
Database: Gene Ontology annotations
Description: Any process that modulates the frequency, rate or extent of hematopoietic stem cell differentiation.
Identifier: GO:1902036
Synonyms: regulation of haematopoietic stem cell differentiation; regulation of haemopoietic stem cell differentiation; regulation of hemopoietic stem cell differentiation
Parent terms: is a regulation of hematopoietic progenitor cell differentiation; is a regulation of stem cell differentiation
Regulates: regulates hematopoietic stem cell differentiation
Child terms with annotated genes: negative regulation of hematopoietic stem cell differentiation (3)
Aspect: biological process
Evidence codes: IEA electronic annotation; ISS sequence or structural similarity

Genes annotated directly (2):
- PRKDC (protein kinase, DNA-activated, catalytic subunit): involved in, ISS
- SETD1A (SET domain containing 1A, histone lysine methyltransferase): involved in, IEA

Further genes annotated to more specific terms (3):
- HSPA9 (heat shock protein family A (Hsp70) member 9)
- NFE2L2 (NFE2 like bZIP transcription factor 2)
- TCF15 (transcription factor 15)
